# phytanoyl-CoA dioxygenase activity

Organism: Rattus norvegicus
Source: Gene Ontology annotations
Aspect: molecular function
Evidence codes: IBA biological aspect of ancestor; IDA direct assay; IEA electronic annotation; ISO sequence orthology

Catalysis of the reaction: 2-oxoglutarate + O2 + phytanoyl-CoA = 2-hydroxyphytanoyl-CoA + CO2 + succinate.

Genes annotated directly (1):
- Phyh (phytanoyl-CoA 2-hydroxylase): enables, IDA PMID:10588950; IEA; IBA; ISO

Identifier: GO:0048244
Parent terms: is a 2-oxoglutarate-dependent dioxygenase activity
